Organism: Homo sapiens
Source: miEAA, miRTarBase mature

microRNAs (14):
hsa-miR-4776-3p, hsa-miR-4659b-5p, hsa-miR-19b-2-5p, hsa-miR-218-1-3p, hsa-miR-5692a, hsa-miR-5590-5p, hsa-miR-335-5p, hsa-miR-659-3p, hsa-miR-3613-3p, hsa-miR-19b-1-5p, hsa-miR-140-3p, hsa-miR-203a-5p, hsa-miR-19a-5p, hsa-miR-4659a-5p

microRNA set: CD38
